# pre-miRNA 3'-end processing

Organism: Arabidopsis thaliana
Source: Gene Ontology annotations
Aspect: biological process
Evidence codes: IDA direct assay; IPI physical interaction

Any process involved in forming distinct miRNA isoforms from a mature miRNA that differ at their 3'-ends.

Genes annotated directly (2):
- AT2G30350 (Excinuclease ABC, C subunit, N-terminal): involved in, IDA PMID:28321834
- SDN1 (small RNA degrading nuclease 1): involved in, IPI with AGO1 PMID:30181559

Identifier: GO:0044747
Parent terms: is a pre-miRNA processing; is a regulatory ncRNA 3'-end processing; part of miRNA processing
